Pathway: Nevirapine Metabolism Pathway
Species: Homo sapiens
Database: PathWhiz, Enrichment Map gene sets
Identifier: PW000618

Genes (8):
- ABCC10 (ATP binding cassette subfamily C member 10)
- ALDH1A1 (aldehyde dehydrogenase 1 family member A1)
- CYP2B6 (cytochrome P450 family 2 subfamily B member 6)
- CYP2C9 (cytochrome P450 family 2 subfamily C member 9)
- CYP2D6 (cytochrome P450 family 2 subfamily D member 6 (gene/pseudogene))
- CYP3A4 (cytochrome P450 family 3 subfamily A member 4)
- CYP3A5 (cytochrome P450 family 3 subfamily A member 5)
- UGT1A10 (UDP glucuronosyltransferase family 1 member A10)
